Organism: Homo sapiens
Source: Enrichr library Rare Diseases AutoRIF ARCHS4 Predictions
Set type: genes associated with a disease
Resource: https://amp.pharm.mssm.edu/geneshot/

Genes (200):
CSF1R, PILRA, NINJ1, TSPAN4, TNIP1, LAP3, GRINA, DHX58, CLCN7, IL4R, LGALS9, SBNO2, PSAP, AMPD3, MGAT1, C1R, EMILIN2, EML3, INF2, PPP1R12C, APH1A, EHD4, NUCB1, TBC1D2B, PLEKHO2,
ELF4, TMEM127, PPP1R18, TOM1, MSC, TIMP2, DNM2, CD274, RAB7B, SPI1, TNFAIP2, ADORA2A, LILRB4, LAMP1, OGFR, PIK3R5, TRIP10, SNX9, CTSD, CD4, TNS3, ISY1-RAB43, SIRPA, FCGRT, TAP1,
PLEKHO1, PPP1R9B, RXRA, LASP1, IFNGR2, TNFRSF1A, SLC15A3, NFKB2, ANAPC2, IGF2R, TRIM25, CD14, AP5B1, GRN, TICAM1, SZRD1, ANXA11, MMP19, OSCAR, PARP10, EHD1, CMTR1, STAT6, SEPTIN9, TFE3,
ABCD1, GAA, SECTM1, UNC93B1, C1QA, LILRB2, MMP14, MYH9, MVP, CTSA, CHPF2, C1QC, KLF13, NFKB1, ICAM1, TNFRSF1B, GNAI2, FOSL2, TRAF1, MOGS, CHMP4B, MAPKAPK2, CCR5, TLN1, HCK,
SIGLEC9, STK40, PLEKHM2, WDR81, ARAP1, PRKCD, CTDSP1, ELL, NAGLU, UPF1, ENG, LRP1, GAK, PLAUR, FBRS, RAPGEF1, GRAMD1A, FURIN, CTSB, ZC3H12A, TPCN1, CEBPB, TEP1, DRAM1, MYO9B,
ABCC1, FLII, PTPN1, PICALM, ACSL1, EFHD2, PLXND1, ZYX, CD68, ARHGEF11, PNPLA6, RHOG, IL10RA, ARHGAP31, IER3, MSN, SLC38A10, MINK1, LITAF, TMBIM1, GPR84, GBP2, CD40, HELZ2, SQOR,
SRC, TYMP, SUN2, WDR1, STAB1, C1S, SDF4, CTSZ, SPHK1, PML, SPSB1, TAOK2, TGOLN2, BCL3, KHNYN, ZDHHC5, CREG1, EHBP1L1, TNFRSF14, RAB5C, RAB35, SIGLEC1, RNF19B, METRNL, GNS,
ANXA6, MAN2B1, ARHGEF2, TGFB1, PFKFB3, PIM3, CAPZB, PARP12, TGFBR2, MOB3C, RELB, TCIRG1, H6PD, HLA-A, RIPK1, PPARD, SOCS3, LRP10, PACSIN2, SEC61A1, VASP, PXDC1, IL13RA1, TLR2, TPP1

Gene list: Morphea
